Organism: Rattus norvegicus
Source: miEAA, MNDR mature

microRNAs (1):
rno-miR-124-3p

microRNA set: Arthritis
